Organism: Homo sapiens
Source: CellMarker 2.0
Tissue: Peripheral blood
Condition: normal

Marker genes (3):
- CD3: experiment (PMID 31552044)
- CD8A (CD8 subunit alpha): reported as CD8; experiment (PMID 31552044)
- CD45RA: experiment (PMID 31552044)

Cell type: Revertant memory CD8+ T(TEMRA) cell, Peripheral blood
Papers: Flow Cytometric-Based Analysis of Defects in Lymphocyte Differentiation and Function Due to Inborn Errors of Immunity. Frontiers in immunology 2019 (PMID 31552044)
